Organism: Nakaseomyces glabratus CBS 138
Source: Gene Ontology annotations
Aspect: biological process
Evidence codes: IDA direct assay; IEA electronic annotation; IGI genetic interaction; IMP mutant phenotype; ISA sequence alignment

Genes annotated directly (9):
- DAP1 (Dap1p): acts upstream of or within, IEA
- ERG11 (sterol 14-demethylase): acts upstream of or within, IMP PMID:8593007; IMP PMID:11600353
- ERG13 (hydroxymethylglutaryl-CoA synthase): acts upstream of or within, IEA
- ERG3 (C-5 sterol desaturase): acts upstream of or within, IMP PMID:8593007
- ERG6 (sterol 24-C-methyltransferase): acts upstream of or within, IMP PMID:18694952
- ERG9 (bifunctional farnesyl-diphosphate farnesyltransferase/squalene synthase): acts upstream of or within, IMP PMID:10952588; ISA PMID:10952588
- HMG1 (hydroxymethylglutaryl-CoA reductase (NADPH) HMG1): acts upstream of or within, IDA PMID:34675283; IDA PMID:37754674
- ROX1 (Rox1p): acts upstream of or within, IGI with CGD:CAL0127396 PMID:34935446
- UPC2A: acts upstream of or within, IMP PMID:21199190

GO term: ergosterol biosynthetic process
The chemical reactions and pathways resulting in the formation of ergosterol, (22E)-ergosta-5,7,22-trien-3-beta-ol, a sterol found in ergot, yeast and moulds.
Identifier: GO:0006696
Synonyms: ergosterol anabolism; ergosterol biosynthesis; ergosterol formation; ergosterol synthesis
Parent terms: is a ergosterol metabolic process; is a sterol biosynthetic process; is a phytosteroid biosynthetic process; is a secondary alcohol biosynthetic process
